Organism: Gallus gallus
Source: Gene Ontology annotations
Aspect: biological process
Evidence codes: IEA electronic annotation

Genes annotated directly (1):
- SETX (senataxin): involved in, IEA

Further genes annotated to more specific terms (2):
- PPP1CA (protein phosphatase 1 catalytic subunit alpha)
- WNK1 (WNK lysine deficient protein kinase 1)

GO term: positive regulation of termination of DNA-templated transcription
Any process that increases the rate, frequency or extent of DNA-templated transcription termination, the process in which transcription is completed; the formation of phosphodiester bonds ceases, the RNA-DNA hybrid dissociates, and RNA polymerase releases the DNA.
Identifier: GO:0060566
Synonyms: positive regulation of DNA-dependent transcription, termination; positive regulation of DNA-templated transcription, termination; positive regulation of termination of DNA-dependent transcription; positive regulation of transcription termination, DNA-dependent
Parent terms: is a regulation of termination of DNA-templated transcription; is a positive regulation of protein-containing complex disassembly; is a positive regulation of DNA-templated transcription
Regulates: positively regulates DNA-templated transcription termination
Child terms with annotated genes: positive regulation of termination of RNA polymerase II transcription (3)
